Organism: Mus musculus
Source: CellMarker 2.0
Tissue: Retina
Condition: normal

Marker genes (3):
- Nr2e3 (nuclear receptor subfamily 2, group E, member 3): experiment (PMID 31170999, 31625146)
- Nrl (neural retina leucine zipper gene): experiment (PMID 31170999, 31625146)
- Rho (rhodopsin): experiment (PMID 31170999, 31625146)

Cell type: Rod photoreceptor cell, Retina
Papers: Reactive microglia and IL1β/IL-1R1-signaling mediate neuroprotection in excitotoxin-damaged mouse retina. Journal of neuroinflammation 2019 (PMID 31170999) | Clarin-1 expression in adult mouse and human retina highlights a role of Müller glia in Usher syndrome. The Journal of pathology 2019 (PMID 31625146)
